CLOCK (clock circadian regulator) (part 5 of 5)
Homo sapiens, GTRD 20.06

Method: at least one ChIP-seq meta-cluster of the factor in the promoter, -1000 to +100 bp from the transcription start site

Bound genes, continued:
ENSG00000255439, HTRA1, LTB4R, VPS52, CDKL3, NPAS3, ATP2A2, ENSG00000277013, ENSG00000256966, MGRN1, ENSG00000224467, GRAMD1A, ANKRD24, ENSG00000265342, ROM1, LOC100652758, NAA35, AMOTL2, RAB8A, AL121894.2, ATXN7L1, ZNF341, CLHC1, CHIC2, PTPN9,
RBMS3, ENSG00000236411, METTL25B, YPEL5, LINC00240, TMEM65, ASB2, TRIM24, C1QBP, SF3A3, ZSCAN5A-AS1, DNAJC10, ENSG00000226445, SEMA3E, REPS1, POMGNT2, UNC5C, AL137802.2, RPL3, ASXL2, AC008669.1, ENSG00000258963, CFAP91, AK2, IL11,
CIB1, SIPA1L1, H2AC7, CLTC, PTCD3, FAU, ZNF169, LHX5, SLC7A5, DCUN1D3, MIR4458HG, ENSG00000244301, ENSG00000268589, SNX19, TSNARE1, WFDC3, AC004466.2, ELAC2, UBTF, SEMA4C, ENSG00000280187, SNRNP40, SEC11C, EXOC1, ENSG00000230525,
AGPS-DT, ANP32A, SPATA1, NSFL1C, TAFA5-AS1, FOXA3, SPTB, PALM, BAZ1A, RN7SK, EIF2AK4, KIRREL2, RPS27P16, ENSG00000280303, ZBED8L, KRT8, ATMIN, AC011726.3, AL449266.1, BBS9, CELF6, ENSG00000260103, AL022157.1, AP001437.1, ENSG00000266155,
MTA3P1, RIOK2, ENSG00000253330, AP006748.1, CCNA2, PNPLA2, ENSG00000257953, ITPR1, LGI3, POGLUT2, TMEM67, AC051619.6, ENSG00000251003, RPP30, CMTR2, KCNIP1, CASC2, PARP3, IARS2, ENSG00000251608, FZD4, TMEM184A, ZNF442, EIF2AK3, SSH2,
ENY2, MEIKIN, ZNF200, PRRT3-AS1, RASSF1-AS1, DPH7, ENSG00000267764, ENSG00000234382, B4GALNT3, FHL1, TFG, ERVK3-1, AL049794.2, B9D1, FBXO44, AC105137.2, AL121772.3, RPS6KB2, SSH3, CAV1, ENSG00000278410, LOC124904048, BFSP1, PSMA6, SPRYD3,
AFAP1L2, DAG1, POLG-DT, DENND5B-AS1, AL161756.1, AL359878.1, DMAC2, C5orf15, ZCWPW2, ATF3, ERP29, EXOSC3, CEP83-DT, SNHG8, PDK2, MAGIX, IFITM3, AL359532.1, CPD, RCCD1, TUBD1, ENSG00000230137, ZNF143, ENSG00000238018, DRD1,
RN7SL650P, CDH15, BUB3, TUBG1P, UBE2D4, SUSD2, DDOST, AL031432.3, AFAP1L1, ELF2, LOC124902013, TMTC1, CD2AP, AP3M2, RPL37A-DT, SHKBP1, POLE4, GSTT4, TMEM231, FABP6, SLC16A10, MEF2D, A2MP1, AP5Z1, EMSY-DT,
RBM14-RBM4, CLIP4, TTC9, ENSG00000264570, ARHGEF1, SNORD116-17, LPIN3, ENSG00000244167, AC073343.2, ANKDD1A, KIFC2, ITGB7, HAGLR, TEN1-CDK3, CLSTN1, MARCHF6, TBC1D13, DPH5-DT, SF3A1, CFAP68, TNPO3, PTCRA, ENSG00000253196, AC009088.3, HAVCR2,
ING2-DT, RN7SKP175, ZNF502, NDUFAF3, AURKA, ENSG00000197185, SNRPE, USP51, CYP2D8P, MROH6, ZNF667, SHLD2, TXNDC8, KNOP1, RMDN3, KCNK5, MIR5706, ENSG00000272617, ENSG00000273049, ENSG00000233108, ATP2C2, SACK1B, MIR5091, CDC5L, RASGEF1C,
C10orf143, ENSG00000271119, LINC00957, CLEC4D, PRDX1, PTPRU, HAS2-AS1, CLXN, AL136376.1, RASL10A, LOC124900372, ARID3B, MFSD8, IGKV1ORY-1, CISH, ZNF782, ENSG00000265453, YIF1B, AC105429.1, NKIRAS2, ENSG00000255575, LOC124906209, AC022154.1, AP4B1, RRAS,
HCG22, AOX2P, TRMT6, PRRC2B, ATG13, ENSG00000180610, PANK1, THUMPD3, RAB39A, LIMS2, ENSG00000151611, MIR1202, AC131212.1, PLEKHG5, RRM2B, ENSG00000235491, SEC63, AC008073.1, ZNF761, ENSG00000259720, CNGA3, RPL27, ENSG00000265545, NADK, CDCA8,
EMC2, PDS5A, RPN2, LRRC23, ENSG00000270110, OPN1LW, SHMT1, ENSG00000234102, NPPA-AS1, ORC4, FBXL5, CAPN2, SLC16A6, ENSG00000120341, MDM4, IFNGR2, ENHO, AP003119.3, ENSG00000266899, ENSG00000278200, AC020980.1, RNU1-80P, TRIM8, FOSL2, RHEB,
MOK, RGS16, PAIP2, HOXA5, CHMP1B, GCFC2, NUDT22, ENSG00000177337, LOC101929269, ENSG00000224043, VKORC1, TMEM14A, POMC, ENSG00000255236, NIPAL3, MIR219A2HG, ENSG00000270673, EMC4, NT5DC3, ERCC2, UNC13D, RNVU1-22, LRRC71, PIH1D2, ZNF593,
MIR3677, AC090912.1, AC005540.1, CTSL3P, MED31, ENSG00000198106, GLS2, ENSG00000248867, YTHDF2, TMED7-TICAM2, ENSG00000279625, MIR3649, SPACA9, OSBPL10, ZBP1, MEIS1, ENSG00000267001, TAFA5, ACADVL, AC090398.1, NAPEPLD, LOC124905349, CCR4, USP31, Z98884.1,
ALDH1B1, PLA2G6, MNT, AL109945.1, EN2, FRMD8P1, RNF40, VPS4B, FASTK, APOO, PCF11, IGSF9, NEDD4, RBM39P1, SMARCAD1, VPS26A, AC012313.9, TRMT1, SF1, LAMTOR1, P3R3URF, AC245884.10, PMFBP1, R3HCC1, CDCA5,
SLC35B2, PLEKHF2, LINC01607, FASTKD1, P3H4, YWHAQ, CAV2, ZDHHC17, SLC35E4, S100A10, ENSG00000259031, ENSG00000201583, KCNA4, SNORD108, AC053503.5, ERC1, LOC102724768, ENSG00000229064, FSD1, PSMA3-AS1, XAB2, TMEM38A, RIOX2, LMAN2L, POU2F1,
RPS11, TONSL, ZC3H15, ZNF438, ENSG00000215094, FBXL18, TMEM79, AC074032.1, FGFR3P6, LOC100418723, PDK4, POLR3K, RAB4A-AS1, TRIM16L, HNRNPUL2-BSCL2, SH2D1B, ENSG00000280312, CTSV, LINC02925, TRMT112P2, KIAA0753, ANKRD29, ENSG00000277599, SNHG12, AC090696.1,
FLNA, SAAL1, C8orf48, APC, RPL27AP5, WNT4, UGT3A2, ENSG00000235563, STXBP3, C21orf58, PIK3R3, KLHDC3, UFSP1, N4BP2, RN7SL496P, DHX36, EVX1-AS, RPL27A, ENSG00000230612, ENSG00000259251, C15orf61, AC120498.9, C8orf74, UBE2I, BCLAF1,
FCRLA, ARID3A, AHNAK, FBXO10, NIP7, KIF5B, AC005387.2, SH3TC2, C13orf46, ARSA, AC008115.1, NABP1, SLC16A1, TMED6, CD300E, QRICH1, TRBV7-1, RCL1, RABAC1, LINC00492, KRTAP9-8, AL078581.4, STON1-GTF2A1L, RPL23P3, CPEB4,
EPHB2, MIR4656, MCM4, ENSG00000279372, INTS3, MATR3, SPMIP8, ENSG00000260081, REC114, MIR4254, RPL21P5, AP000879.2, ID3, ENSG00000279676, GLRX, MEF2C-AS2, SNX11, CBX3, MIER2, MAPK6, NEK8, TESK1, JUNB, ZMYND8, AP000769.2,
MIR194-2HG, USP21, BCAN-AS2, SLC19A1, LINC01502, SUGT1P1, UROD, EIF2B5, AC110769.2, ENSG00000255763, SETD3, VIPAS39, TPMTP3, C6orf89, SOX2, LINGO1-AS1, TAF6, FGD5, GLMN, KLHL21, LINC00304, LOC105377203, GUCY1A2, ENSG00000271215, PLAAT1,
CSH2, HMGN1, RPS26P45, ORC3, ZNF460, ENSG00000267924, MRPL51, ENSG00000180071, PPP2R1B, TMEM263, AL136309.4, RNU4-2, SNORC, ENSG00000255254, SMOC1, ENSG00000203804, KCNN4, CLN3, KANSL1, XPR1, ENSG00000257921, AC009053.2, ENSG00000269954, PCDH1, CTSZ,
AC128687.2, HIP1, ZNF491, SH3TC1, SEMA5B, RNU7-1, STXBP1, ZCCHC17, HDHD3, TDRKH, NUP155, SMIM12, TFDP1, NOD1, RFC2, NT5C2, LRRC53, P4HA1, ATG7, ZNF280D, OR52B6, EIF4G2, KCNJ10, MCM3AP-AS1, HRH2,
MAPK12, LOC100288172, EMB, EIF4A1, ENSG00000232497, ENPP3, ENSG00000230658, CSMD1, IPO13, OIP5, HSPA5P1, RDH12, CSNK1E, SMS, TPRN, ENSG00000217159, MAP4, RSBN1L, PCCA, SMG5, STAG1, ENSG00000250853, MAPRE2, ZNF521, PMS2P3,
GMIP, MAT2A, TRADD, ZDHHC4, SPAG7, SYNDIG1, LRRC59, AKAIN1, BCAR1, ZNF487, PTDSS2, TTC19, RUNX1T1, AFDN, CD27, STX5, UQCR10, AL031593.1, TMEM183A, PAK4, ZNF267, COL9A3, SCAMP3, AL354861.3, LCDR,
ENSG00000249494, ENSG00000274064, NUDCD2, TSPAN15, ANKRD42-DT, GLB1L3, LSR, SCLT1, ZNF827, ENSG00000258465, CEP97, AL592166.1, ADAM23, ARL1, SLC25A33, ENSG00000184188, ADAD2, AC010997.2, KBTBD4, SPATS2L, AC245052.1, CXXC1P1, TUSC2, NEU1, RNASEH1,
ZNF251, HOXC-AS1, FGF22, ADCY1, LIMA1, H2BC21, WDR81, ENSG00000255835, ENSG00000258851, WDTC1, RAB5A, SLC45A4, GGNBP2, LURAP1L, SPATA17, DEAF1, ENSG00000231466, HOGA1, UCKL1, RIPK2, ENSG00000274845, SALL1, MIR3909, KNDC1, TTC16,
ENSG00000213204, MYL5, CCN3, PIWIL2, ENSG00000258935, MTX3, AC087289.2, MARS2, RPL21P36, ZNF620, BAP1, ATF2, HCG27, HEY2, GEMIN5, TWF2, AC015813.4, AZI2, SIX4, AL691403.2, UBQLN1-AS1, STOML1, RASGRF1, ZNF787, GLI4,
H1-9P, LIPT2, AL161785.3, PHF21B, ZDHHC7, NUDT2, SHMT2, ENSG00000266441, AC016773.1, GLS, PUS1, LUZP1, TMEM132D, CTNND1, TMEM200C, ANKS1A, GIRGL, HSPB2, AC016405.2, NTRK1, IFT54, SNORD115-11, ENSG00000259675, ENSG00000272752, SNORD54,
YPEL1, ENSG00000224086, RNVU1-6, MTHFR, TBX2, RNU6-102P, ZNF354A, RN7SL445P, C9orf85, DOLK, POC1A, RPL35, ENSG00000265794, NAXE, ITGA2-AS1, TTI2, INPP5B, KBTBD6, LINC01638, NEUID, ZDHHC18, PIPOX, ENSG00000248986, AC016257.1, UBE2Z,
COL6A2, USP2-AS1, PCBP1-AS1, C19orf12, SARM1, GNB1-DT, SSBP1, SEPTIN8, KCTD9, ENSG00000267778, ENSG00000260101, ENSG00000244879, MIR1538, AMPD3, TERF2, ENSG00000228550, FGR, ENSG00000258186, AC009656.1, NR1D2, MACROH2A1, WDR31, AC005324.5, XRCC4, MXI1,
SPESP1, LRP12, HSF2, HMGN2, MTND1P15, MPZ, CBLL1-AS1, ENSG00000225336, CDH17, AC093879.2, AC092171.4, CLDN23, LGALS4, SCD, KPNA6, HMGB1P49, ENSG00000262481, RPP38-DT, GRID2, NDUFV2-AS1, STYXL2, DRC1, ENSG00000233664, LACTB2-AS1, ENSG00000215873,
ZNF644, SMAD5, VLDLR-AS1, HSCB, PPP2R5E, PHLPP2, HECTD1, POU5F1, CYP2AB1P, DNAAF19, H2AJ, LYRM7, AL021153.1, PPM1A, ENSG00000267148, NDUFB1, RNU6-99P, SNAP29, TCF25, HLA-V, AC104819.3, MT-ND4, SPAG17, RPL21P63, ENSG00000250640,
SGSM1, ENSG00000232230, ENSG00000280365, LINC01762, GRM4, ENSG00000234457, AP3B2, ENSG00000227492, DYSF, NUDCD1, ST6GALNAC6-1, CCL18, C1orf159, RPS8P1, TXLNB, MYD88, ACTA2-AS1, CIRBP-AS1, TMEM147, STON1, ALOX5, TARS1, AC108002.1, AP000593.3, MAP3K9,
TRIO, CSRNP1, ARMC8, S100A13, THOC5, HRAS, MACO1, PDRG1, EI24, AC107909.1, SLC44A4, NRG3, TMEM72-AS1, TSLIG1, ENSG00000224897, TPCN2, STK33P1, GNB2, CRYBG3, POLR2F, FAM53A, ZBTB20-AS5, ADGRE5, ENSG00000225259, ENSG00000280326,
KIF20A, USP39, SIGLEC1, CDK4, CNN3, TENT5C, WIZ, BZW1, FAM13C, CHKB-CPT1B, ENSG00000230101, ENSG00000249378, ENSG00000270024, KIF26B, CANT1, MRPL13, ENSG00000215067, EFNB2, MYBPC3, KCTD7, CTBP1, MED1, RPL12P12, TMEM14B-DT, KRTAP11-1,
HSPA1A, CFAP144, ME2, TMEM14C, ENSG00000258881, TOR4A, RIF1, AC016722.1, SLC35C1, KCTD15, AIDA, MROH5, IGFL2-AS1, ANGPTL6, B3GAT1, NADK2, LOC100420423, TIPRL, THAP2, CALM2, WDFY2, OLR1, RNU1-134P, PSME2P1, RASSF8,
ENSG00000279320, SRR, BAIAP3, ENSG00000225387, LOC105370532, NLN, ENSG00000273025, ZCWPW1, ABCF1, CRTC1, LOC105372969, RNU6ATAC26P, ENSG00000224916, C14orf93, PPP1R9A, DNAJC13, MAX, CNOT10, LINC03009, USP27X-DT, YIPF1, CALN1, ENSG00000217178, SLC67A2, TMED2,
FNBP1, ANAPC2, AC010139.1, SCRIB, LINC02009, LINC01585, PAPOLG, ENSG00000229931, ZNF407-AS1, NDUFA11, AC008567.2, AC021188.1, PKD1L1, SRPRA, SCAF8, PTMA, FANCA, TRAF6, ZNF165, AL023806.1, ENSG00000249601, ATXN2-AS, OTOA, ENSG00000277103, PRSS23,
DLG2, AC233992.1, ENSG00000233255, KIF16B, IGHMBP2, AC026401.1, UGT1A3, CCDC124, ENSG00000259522, MFSD1, VMP1, ITGA4, ENSG00000265907, SIL1, TLE4, MED15P9, FAM20A, ANKRD36BP2, CNNM3, AL590302.1, PPP3CA, AL031848.2, NBPF11, SREBF2, ENSG00000254733,
MIR4257, ARHGEF37, ENSG00000238013, ENSG00000231154, DCAF7, BZW2, GET4, ENSG00000180385, MIS18A, RNU6-1028P, ENSG00000133961, CKLF-CMTM1, DLGAP1, CSE1L-DT, TRIP6, FAM86C2P, HOXA9, LHB, BANF2, ENSG00000228624, PI16, RPLP0, KRTAP26-1, KLHDC2, COX11,
TTC32, RHBDF2, DMKN, CLDN12, MSL1, AHI1, HOPX, CSRP1-AS1, BTRC, NR0B2, ENSG00000140650, ARV1, PRSS38, ITPKB, UBLCP1, DTNB, B4GALT4, CDK20, RPS4Y1, DUX4L35, ZNF337, RUFY2, ENSG00000280987, NKTR, ENSG00000269038,
ZNF69, ATP23, ENDOV, BCCIP, BIRC6, SMNDC1, ENTREP3, USP43, CYP46A1, RPS18P4, ERBB3, ENPP1, PUDP, TARDBP, SAP30L-AS1, AC019254.1, ST3GAL4, HILPDA, ARMC1, DLEU2, EML2, ENSG00000226041, FAM168B, BNIP2, NUCLEOLIN,
RNU7-79P, EIF3M, VRK1, HMOX2, AP003096.1, EBNA1BP2, HDAC5, LINC03015, AC108515.1, FAM78B, AL359693.1, ISM2, MAFB, SEPTIN10, AL096677.2, ATXN2, STK35, ENSG00000283151, ENSG00000268510, CATSPER2P1, AC010271.2, KIF18B, MAP7D2, KDR, ASPDH,
STX2, OTUD5, LINC02159, ENSG00000240050, IRX2, AFTPH, BDP1, NDUFA3P2, RNU5E-6P, MEP1A, ZEB1, LINC00898, CHODL, ENSG00000228502, PAQR3, BLOC1S3, PCK1, SUPT6H, AL512625.2, DHRS12, NEMF, WASHC4, JAM3, CRACDL, ENSG00000167807,
ANKRD17-DT, ATXN2L, C2orf76, CDH4, AC011461.1, USP53, ENSG00000258568, KLHL28, ETF1, CHKB-DT, RPL19, ENSG00000130703, HLA-DMA, VPS33B-DT, POP5, ECSIT, TBX10, SLC45A3, LOC105374971, CHST12, LOC105373411, FAM111A, GPATCH4, RPL14P6, ZNF48,
PSMD3, LINC01943, SH3BP2, SCUBE1-AS2, CFAP57, FER1L4, SPCS2, JPT1, H2BW2, YBX3, BORCS7, LAMP5-AS1, MPHOSPH10, COL27A1, PPP3CC, MIR3659HG, ENSG00000277479, PPP2R5B, PFN2, FLCN, NAB1, LPIN2, NUCKS1, ENSG00000225014, PAK1,
TUT1, ENSG00000281311, RNU7-134P, LOC124902108, S100B, NCAM2, MZT2B, CENPW, XPC, EHD4, ARL5B, LOC102723831, CDK14, EDEM3, NPY, AL135905.1, TFAP2D, BAX, MMP1, MBIP, MT3, SAP30-DT, PUM2, SDHAP3, SNAP47,
PRELID1P7, DACT3, ZBTB35, PCSK7, AC022167.2, HMBS, ENSG00000262001, MAP4K5, MIR769, CDK3, FRMD8, HDAC8, DLG1-AS1, ATG4C, ENSG00000271474, APOLTP, H2AZ1, RCOR1, ZNF518A, AC116158.2, ITGB4, USP49, UBE2F, MYBPC1, ENSG00000100101,
VDAC3, AC005280.1, GAS7, LRRC49, AC022146.2, NDUFS2, SNAP25, UQCRC2, ENSG00000250715, ZNF529-AS1, SLC7A5P1, ENSG00000283064, PLD3, EPCAM, GALT, MFN2, TMEM252-DT, PPP1R8, SUSD4, AC009102.1, PSMG4, WDR43, INSC, HECTD3, IST1,
TTYH1, SERPINB8, ITGAE, AC124057.1, TMEM198, AC016993.1, LINC02641, ABCE1, TRIM51G, MIR4999, LRIF1, SVOPL, SCUBE2, AC009716.1, CHRM4, E2F4, PPIL3, GOLGA7B, PABPN1, UBE2QL1, ENSG00000227440, POT1, ZNF561-AS1, ZNF609, BCL2L11,
ADCY5, PTGER1, ENSG00000277227, ENSG00000224647, CTNNA2, DPH3, CACNA1F, ZFPL1, COG2, AC018450.2, ZNF436, OLFML2B, ACAD9, AL137856.1, SEMA4D, VPS51P14, RETREG1, DCAF10, ENSG00000119812, FSAF1, PCAT7, MIR6752, RNY1, TYW1, MORF4L1,
DDA1, S100A7P1, PIP4K2B, SLC4A11, RPL17P43, ARMC6, CD48, MCL1, ENSG00000256073, SERTAD2, FAM53B, NDUFV1, ENSG00000239793, DOCK2, SPTY2D1, LRRC7-AS1, UAP1L1, TNK2, ENSG00000230546, ENSG00000166272, GSK3A, CTDSP2, TRA2A, ENSG00000248925, RHEBL1,
WHR1, KRTAP12-1, DNASE1L1, LAIR1, CYSLTR2, CDC42BPB, EMID1, MIR1295B, RBM22, RGS22, TTYH2, NUP62, MFSD12, LINC02043, PSG6, NXT2, TBC1D22B, ENSG00000234721, FMN1, DOK1, AC104066.3, LOC124900430, HMGN1P19, CATSPERB, LINC00494,
ENSG00000267426, LDHA, CAP1, FAM9B, TRNT1, LOC101929609, ENSG00000227028, DPEP1, MTCL1, RNA5SP206, GNAZ, FANK1, MIR5692A2, AP000879.1, TMEM30A-DT, SLC7A1, ENSG00000242147, AL591895.1, BCAT1, BCL6, LOC107986375, ANG, MSI2, OSBPL3, MBD1,
AC079942.1, PRPF39-DT, PAIP2B, RPGR, ADGRF3, XRCC1, DNALI1, SMC1A, COPS7A, TIPARP, AP002840.2, BUB1, PHF12, VTA1, ENSG00000228043, ENSG00000277602, H3-3A, SETD4, ENSG00000283451, SIRT7, LOC107985789, FNDC5, CEBPB, MED28, TMEM63A,
SSB, LTBP2, ARNT, CNOT7, TBC1D24, HPCA, RNF227, HEATR5B, AC018730.1, RPL17P44, ATXN3, H4C1, ARHGAP8, GOLGA2, LOC93429, COX5A, IGHVII-30-1, TDH, RPL31P46, EPHA5, MAGI3, YEATS4, TH, PNPLA3, ZNF91,
PTRH1, NT5C, THAP3, TMEM98, TTLL12, GPR176, ENSG00000237786, GRPEL1, NOXO1, KDM6B, SLC12A9-AS1, PLD2, ENSG00000231840, VAMP1, CCNI, ENSG00000225981, TBATA, B4GAT1-DT, RN7SKP216, PHF14, KIAA1671, STXBP4, RNF223, CFAP20, SMIM7,
CTSH, RNA5SP535, UBE2F-SCLY, CCAR1, EMC7, RBAK, RSL24D1, SPRY4, MRPL34, ENSG00000235944, ENSG00000250576, OR9G2P, AC133552.5, SNAPC4, WDR37, CACTIN, MCHR1, SNORA75, RNU7-141P, LINC01844, SRPK2, ZNF581, DDX56, AC104836.1, LCA5,
ATG9B, LURAP1L-AS1, OTULIN-DT, SCAMP4, DNAJC3-DT, YWHAZ, C19orf81, CLCN6, DNAAF5, FAM131B-AS2, DNAJC2, BCL2L13, AGAP1, PTPN11, PEX1, ENSG00000261067, RNU1-146P, TGFB1, JAG1, ENSG00000221990, RN7SL832P, RGS3, ZNF415, ZBTB7B, ENSG00000283299,
SRRD, PPP1R37, AC096920.1, RPL18P13, TRAM2-AS1, WRAP53, JPT2, SPACA6, ZNF470, AC073094.1, PSME2, RBM39, ENSG00000188365, PTGES3L-AARSD1, LOC105374796, UBE2E1, BOP1, EXOSC5, TBX18-AS1, SLC26A3, SLC66A3, FGF8, RNF213, NR2C1, BANP,
ITGB3BP, CCDC77, WASHC5, ENSG00000213061, LOC105370792, ZNF25-DT, DEF6, ENSG00000283563, ATP2C1, RASL12, ENSG00000279673, GPX4, KDM4F, LMO7, STK32B, CHUK, TRMT5, NPC1, TXNDC16, ENSG00000224157, INMT-MINDY4, LRRC41, CRYGS, TACC3, PHKB,
PIP4P1, ENSG00000255182, P2RY8, TNFRSF21, SMPD4, MTRFR, IL17RA, DPAGT1, ZNF672, SUPT16H, AL356488.2, OR2W1-AS1, EXOG, TEX26-AS1, CDC6, KLC4, SDR39U1, DAXX, NEGR1, WDR5, SLC38A2, SERTAD3-AS1, SYNCRIP, NDUFB3, ZDHHC4P1,
AL035427.1, ENSG00000233058, IL1RN, MIR8059, MMUT, ENSG00000227406, BABAM2, RBBP5, POLR3C, UMPS, HMGB1P30, CLASP1, LBHD1, AC103808.1, ACSL6, HLA-DPA1, HOXC13, USP20, ENSG00000271040, IFT172, SNRPC, AL162431.1, NR4A1, EFHB, MARK4,
ENSG00000253894, AGO4, STOML2, AC027307.1, ZNF428, ENSG00000256591, GRWD1, HMGA2, PAFAH1B1, ARRDC3-AS1, XPO6, ENSG00000248337, DBT, TLE5, SESN1, FHIP2B, AMN1-AS1, R3HDML-AS1, AP001458.1, REL-DT, ENSG00000242387, PRCD, ISG20L2, RNU4-32P, RNU5A-1,
ATP13A3, OCLN, SLC6A1-AS1, SHOC2, BCAN, AC006111.3, MAHAC, MEF2A, POLN, COL6A4P1, ZNF2, NBPF12, ENSG00000259354, HIPK3, TMOD2, PICK1, ENSG00000239523, HSPE1-MOB4, PLEKHA7, BPIFB4, LTBP4, GLA, ST3GAL1, GRIN2B, UBAC2,
TRMU, RNU1-58P, LOC124904974, CRMP1, AC017083.1, MCM8, NANP, CLU, STAG2, SNORD48, MID1, ENSG00000264300, TMEM121B, ATP6V1G2-DDX39B, ALDH16A1, EHMT2, NCLN, SLC25A22, ZHX2, EPS8L2, AC025175.1, NIFK, RASSF1, DMGDH, RNH1,
EDC4, PPP1CB, SEC63P2, AFF4-DT, ENSG00000225979, ZBTB11-AS1, MIR1272, RPF2P1, DEDD2, MARCHF9, SIRT5, ADRA1B, ALOX12B, RSRP1, AC087289.1, SDS, RBM8A, GET1, DDB2, VAV1, E4F1, KTI12, CCT2, ATF5, AL583839.1,
GLI3, TMEM196, ASB16-AS1, PHIP, FBXO45, AC007686.3, KRT18P55, CHI3L2, DMTF1-AS1, FSTL3, FAM3B, FBXL13, TRIM44, EOLA1-DT, NRBF2, RBM12, GPS2, WASHC2A, AC018716.1, PLK2, AC002401.3, PRKAR2A, ATP6V1A, PRDX4, MRPL15,
PPP1CC, UQCC4, SEC24C, ENSG00000259464, ZNF606, PELP1, MOSMO, SNORD115-2, RAB30, PIGU, PKIA, ENSG00000254692, PPM1J, PBX1, LAMTOR5-AS1, HNRNPH1, CLEC4F, ZNF747-DT, MTND1P9, ZNF593OS, PPP1R12A, ENSG00000258959, UBN1, ENSG00000255921, MGAT5,
STAB1, CHCHD10, RNU4-50P, MAN1A1, ATF7IP, ENSG00000250560, ENSG00000265460, RAD23A, AMDHD2, ABHD13, ENSG00000234004, ENSG00000270726, PTPRA, TSPAN31, LINC01315, ENSG00000235062, GNA13, ST3GAL3, PSAT1, AC016745.2, CARD8, C19orf48P, NARS2, WFS1, HCN3,
FBXL20, RELT, RAD51C, ZNF835, LINC01697, LINC01640, ANKK1, ST14, PRKAA2, ZSWIM9, TP53TG1, SIRPA, AC120024.1, NME2, PDIK1L, TMEM18-DT, TNFSF10, COL2A1, CDC25A, MRPS21, SLC25A51, AL606468.1, NDUFA5, CLGN, TCTA,
FIS1, MAP3K10, ENSG00000254727, ENSG00000273015, PIGQ, PRMT5, ENSG00000225442, ENSG00000223890, SGTA, ZBTB2, ZMPSTE24, DHX58, FBXO8, SLC16A7, ZNF253, RPAP1, UGDH-AS1, TTLL4, TMEM184C, ENSG00000232600, GORAB, NEK11, ENSG00000246323, RTN4RL2, ENSG00000259784,
HELB, FAR1, APBB1IP, PNMA8B, SYS1, ENSG00000224505, TBC1D20, SRP68, KCNK4-CATSPERZ, PLLP, AL844908.2, RN7SKP292, CLIP2, CREBRF, SLC12A7, Z82244.2, RTN4RL1-AS1, LZTR1, ERCC6L, GK2, THAP8, TLX1, GPR3, AVPR1B, TTC1,
PIK3CA, ZNF500, CDK13, YME1L1, ATM, AFF1, FAM76A, NUDT21, UGT1A4, CLN8, CHI3L1, CHPF, SMC4, DGLUCY, ENSG00000232675, ENSG00000279155, ALKBH4, KHDRBS1, CTBP1-DT, CCDC86-AS1, CENPQ, PPFIA1, RPL10P15, CYP4F11, PRMT2IP,
GOLPH3, HSPBAP1, ZBTB7C, ZNF274, ZSCAN32, STARD3, SOWAHC, ENSG00000280671, ENSG00000232409, UBE2G2, RN7SKP293, PSD, ENSG00000270419, TRIP13, APOL2, HCCS, PIP4K2A, SLBP, KATNB1, AC024619.1, ENSG00000280575, TMEM217, NEFL, CIC, LINC00662,
PLXNA2, NPHP1, ZNF684, HNRNPUL1, RHOBTB2, ABRAXAS1, SKIL, QRICH2, ENSG00000278330, PRR3, DLX2-DT, KRABD2, TCF12, LYPD1, GRB10, ZNF614, RBM4B, WDR55, GLRX5, ENSG00000260057, ENSG00000177822, PPM1M, ENSG00000256028, PIGB, AC012178.1,
ENSG00000237118, ASCC2, LRRC2-AS1, TSSC2, SPIN1, DRAM2, BEX4, RN7SL211P, GAA, ENSG00000260475, MAP6, MYOZ3, CES2, AC079610.1, RC3H1, PCNT, ENSG00000261215, SMIM30, NOSIP, NHERF1, SCAP, ENSG00000279504, TNS1, ENSG00000228437, PACS2,
SIRT4, ZNF682, NUP153, RNU6-377P, PYCR1, ENSG00000273249, TOR1A, ZNF701, ZNF266, FKBP6, IQCE, ZNF791, RIBC1, WSB1, PDZK1IP1, TCAM1P, ENSG00000262099, PANK2, VMAC, KLHDC1, AMER1, AC127029.2, IL18R1, VGF, CANX,
ENSG00000261485, FIGN, G3BP1, AL590438.1, ERI2, KRTAP5-AS1, ENSG00000267314, TMEM190, ENSG00000279135, NUP210, MCUB, ENSG00000250105, ENSG00000253079, ZNF133, ENSG00000277782, ASTN2, RBMX2, SMDT1, OR4X7P, AC145285.6, STN1, ENSG00000259781, TIMM21, LINC02107, ACOT9,
AL583810.3, DPH6-DT, MACF1, AP002761.4, TMEFF2, PTGS2, FGD5-AS1, RASSF4, AC009126.1, URB2, ITGB1BP1, KLF7, SLC12A5, MDM2, ENSG00000223813, KTN1-AS1, ABHD10, KREMEN2, MYL6B, RSKR, GRHPR, MIR762HG, EBLN3P, LONRF2, ENSG00000245526,
MIR191, ENSG00000266036, RN7SL181P, FSCB, FAM111B, HNRNPDL, SLC22A4, SPACA1, CIAO3, FBXO47, POLR2H, LOC124904332, C14orf119, POLK, MAP3K9-DT, AC242426.3, HDAC7, RN7SL2, ENSG00000258623, AGO1, NUP88, AC009090.3, SNORD115-46, TMED1, AL357033.3,
TADA2B, ZDHHC20P1, ENSG00000216624, PAXIP1, ZNF843, FBXO16, AC135048.3, SNTG1, NISCH, TCF3, AC027607.1, KRTAP12-2, TCHP, LTBP1, ENSG00000225975, RPL14P1, SURF2, IQGAP2, MANEA, ENSG00000267599, EVC2, DHX37, EED, ENSG00000267312, HELQ,
ALG11, AL121999.1, POM121L12, FRMD1, ANKRD20A5P, AC012615.1, HPF1, DYNC2I1, ST3GAL5, NRDE2, ENSG00000260658, COPS3, NCAM1-AS2, C11orf58, FOXD1, ANGPTL7, MTF1, RPS8, SLC33A1, REXO1, CERKL, AC005696.1, PET117, GOLGA3, IP6K1,
CDKN3, ENSG00000278864, PLEKHA8, DYRK4, METTL18, ENSG00000226781, GTPBP2, PCNP, LSAMP, EEF1E1, NOP16, NECAB2, SMTN, FRK, EIF1AY, SYS1-DBNDD2, AF111169.2, CUL5, TESPA1, DCK, TMEM167A, ENSG00000234062, OXSR1, PTBP1, SPACA3,
ENSG00000270316, USP40, MTERF4, KIAA1586, SLC25A11, PRPF31, RPS10P12, NFE2L1-DT, ENSG00000263709, VPS33A, NRL, DHX33, PRKRIP1, GATA3, ZNF566, KLHL36, DRC8, TCP11L2, FA2H, PTGES2-DT, ZNF585B, ABCA13, RNU6-148P, TTC27, ARFGEF1-DT,
LPCAT4, GNG5B, ENSG00000262302, AL031674.1, SLAIN1, ENSG00000230834, TMEM116, CBX5, GATAD2B, PLB1, ARF3, DES, YY1AP1, FARS2, SLC25A39, SNAI1, MEFV, UBQLN2, AC015726.2, SYNE2, NKX6-1, DENND6B, ENSG00000215840, ENSG00000283138, IL5,
ELF5, NFIA, IFT80, POLR2E, MPP2, PLEKHH1, TREX2, ACAT2, MNS1, VDR, SLC9A3-OT1, LNPK, ENSG00000246560, ENSG00000279388, ENSG00000280426, FOXL2NB, OPCML, FKBP1A, GAS6, HNRNPM, BORCS8, FARSA-AS1, PPP2R3B, MIRLET7IHG, NEO1,
ENSG00000279581, AQP5, OARD1, LOC105370473, AC087721.1, BLOC1S2, ENSG00000277269, KANSL3, ENSG00000269054, ARRB2, ENSG00000237352, DUSP22, HIRIP3, MAPT-IT1, HSPG2, FAM21EP, CDC14B, SNORD26, LINC01852, TM9SF4, SMARCB1, STX4, ENSG00000270610, SNORD116-20, WDR77,
ENSG00000262879, ENSG00000250847, ENSG00000225760, FBXL6, SMIM29, ARHGAP17, RRP12, ENSG00000225264, ENSG00000241621, AC116351.2, SHC4, MAP1B, EEF1AKMT3, ENSG00000228350, TNXB, AC011462.4, AUP1, ZNF394, ERVH48-1, NPPA, CCDC134, PURA, AMIGO1, FBXO34-AS1, SANBR,
EHD1, ENSG00000244619, ELOVL6, TMEM26-AS1, XPO4, PEX3, CPAP, ARL16, MYCNUT, MB21D2, GPR15LG, MORC3, MUC16, FAT2, CTTN, UCHL3, ATP6V1F, ZNF331, FAM3C, ATP2B4, CTNNA1, PRSS36, ENSG00000278977, TADA2A, ZNF540,
ILF3-DT, UMODL1, SLC6A12, SCAMP1, TBL1X, DUSP28, ENSG00000265743, ZC3H12D, ENSG00000267334, GNPDA2, AP1M1, DCUN1D4, AL158042.1, RBM19, PRICKLE1, KCNC4-DT, COMMD2, EGR4, IKZF4, RAB11A, GPR155, NAV1, GLMP, SNORD58B, PCK2,
ZNF891, ENSG00000223421, MIR5093, PPP6R3, BMP6, DRG1, DSTNP2, MIR4635, ENSG00000223734, FGFR1, PLPPR3, TTBK2, SELENOT, EIF4A3, TRIB2, ENSG00000205622, COG6, AHNAK2, PDE7B-AS1, PHLPP1, ENSG00000257275, ATG16L1, CHST3, SLC51A, MRTFA,
AC093010.2, KCNJ12, LOC124900559, AC092634.4, C12orf43, MBLAC2, NUS1, PGM1, YTHDF3, ZNF799, AC006483.2, RN7SL638P, LYRM1, ENSG00000258957, MDH1B, GTF2H4, AVPR1B-DT, DPY19L2P1, JADE1, SLC25A51P4, ATXN7, MIER3, EFCAB5, SNRNP25, AC092117.1,
S1PR5, MLH3, ZNF695, KIT, SDF2L1, ENSG00000270876, MIB2, MMP16, SLC1A5, THAP7-AS1, ENSG00000257303, CNBD2, AL162426.1, WFDC2, NCALD, OBSCN, CLUHP3, ITIH4, CDK16, NAF1, UPF2, EMBP1, ENSG00000257883, CTDSP1, PRKDC,
PATL1-DT, GON4L, RN7SKP100, BIRC3, GRIN1, DHX9, IFT25, LOC101928532, CENPO, NOPCHAP1, ENSG00000268643, LOC105371430, P2RX1, ROCK2, CUL4A, CATSPERD, SAA2-SAA4, TBCC, C11orf98, RNA5SP292, CRAT, METTL14, TSPAN4, AC044873.1, ANKRD13A,
DNAH5, ENSG00000237980, TSC22D3, OR1Q1, AP003396.3, TMEM182, PPIE, SPAG9, YRDCP2, ADGRG3, UBALD1, INHA, ENSG00000260910, MAP3K20, UNK, ZCCHC8, LRRC37A3, AC024575.1, ZNF92, ZP3, RRN3, AC051649.1, ENSG00000231188, PEAK1, AP004609.3,
PRPF3, CSPG5, DUS3L, USP2, ZNF283, AC104002.2, ACSL1, DIP2C-AS2, ZNF106, AC005288.1, ATP6V0D1-DT, HPRT1P3, PTP4A2, CSNK1G3, OTUD1, ENSG00000248105, RPL7, CERS6-AS1, TAMM41, NHEJ1, ENSG00000272897, AACS, ERGIC3, LINC02099, CMAS,
SAMHD1, USP4, PLPPR5, C1QA, TMBIM1, MAP2K5-DT, FAM110A, ENSG00000177770, SPSB3, ABCB9, CAD, RCC1L, ENSG00000271232, TRMT10B, PLD6, TXNL1, AL512791.1, HOXC10, MIR425, RAD9B, ENSG00000269547, MED8, PPCS, CARS2, AL121578.3,
AC093117.1, DDX19A, TMEM102, LIAS, ENSG00000259963, ENSG00000268790, DPM3, NIN, ENSG00000216775, NCOA7, MSH5-SAPCD1, ENSG00000256950, ZYX, PRSS8, PEG10, AC244100.2, UBE2L5, SMIM29-AS1, PCNA, NACA, PCYOX1L, FAM86B3P, MITF, PIN1-DT, NOLC1,
IKZF5, AC011479.3, RNU12, MAPDA, RPL4, AC105219.2, TENT5B, GLIPR2, SH3RF2, DLGAP4-AS1, KRTCAP2, AHCYL2, PDE2A, PFDN4P1, RASAL2, ENSG00000251298, NOD2, AF279873.3, NLGN1, GID4, GAPDH, MRNIP, HSPB8, HMGN1P13, SYT12,
ZRANB2, RNASEK, ZNF652, AAAS, POLR3G, ENSG00000253605, NOCT, ENSG00000258560, RPL12, MRTO4, H2AC21, ENSG00000267153, LAMA3, LINC00365, NDUFB10, SMYD1, DZIP1, ARHGEF19, IDH3G, ENSG00000263293, SEMA4G, GPR19, ENSG00000228393, AC138207.4, ENSG00000223599,
ENSG00000266960, APPL2, TSPEAR, DGAT2, IL17REL, ZBTB3, CHLSN, COX18, NOC2L, ENSG00000240790, ANKRD52, FLI1, LOC100422319, GTF3C2-AS2, FOXN2, ARHGAP23, ERAP1, RNF6, MYCBPAP, ATP6V1E2, MT2A, TIMELESS, ENSG00000263405, AC022113.1, AOC1,
PRORP, ATF6, ZNF692, C19orf38, ENSG00000279584, SFXN1, REM1, RAB4B, FAAP100, SLC17A7, PRR15L, MDGA1, DHRS2, MZT1, FOXJ1, TRABD2B, SHC2, ENSG00000242911, PCDHGA5, ZNF443, SH3GL1, CLEC2D, CTRC, LINC00552, ENSG00000264668,
GLIS3, ENSG00000260669, RNU6-8, LTF, ENSG00000213133, OR10AH1P, RETREG3, AC004803.1, EYA2, AC002456.1, ACVR2B-AS1, REV3L, TSC2, NSMCE1, DDX3Y, EMC1, CENPC, RAB22A, GCNT3, CAMK2A, SNN, NDRG2, ENSG00000261680, KLF5, PPP1R12B,
VPS4A, WIPI1, MTFR2, BRD3OS, ADORA3, NEK4, RTN2, PHAX, SCYL1, C7orf25, SMUG1, ELP4, CFAP251, ENSG00000232265, FANCG, TPI1P2, ENSG00000232736, PPIL4, KCTD6, MXRA7, DTNBP1, ENSG00000277830, KCTD11, DHRS7B, ELFN2,
MAGED2, FCHSD1, TIGD1, SNHG19, CEP76, BICRAL, WBP2NL, LOC100996437, C1orf74, MRPL32, CRTC3-AS1, TRIM34, GTPBP3, PAQR9-AS1, ENSG00000259316, ATG2B, ZNF236, ABHD14B, MT-TK, AC068580.1, NORAD, AC007423.1, DDX27, AL050403.2, PRH1-PRR4,
SESN2, POLR1G, ZNF382, LINC01409, ENSG00000228234, XRCC2, FANCB, ENSG00000265451, BROX, DCAF4, CRKL, LINC00487, ENSG00000250472, SMAGP, ENSG00000279218, RIPOR2, KCNG4, ENSG00000166848, DCSTAMP, NUP214, ENSG00000258990, APEX1, ENSG00000267129, LAYN, ESRP1,
DYRK2, AC132872.2, MIR4787, SCNN1G, ENSG00000228265, MTMR9, ZNF195, SERINC4, COL13A1, LINC00612, MIR4754, AHCTF1, ESF1, WNT5B, TEX41, VSX2, ENSG00000235354, DEFB109D, SPECC1L, DGKA, POU3F1, PCDH19, ENSG00000256464, ERCC1, CETN3-AS1,
DGKZ, KRT222, LOC101928618, RELA, TCFL5, CRAMP1, ZFP69B, PPM1B, ENSG00000267685, TFAP4, IGDCC3, CCNQ, TBC1D15, PELI2, TRAPPC5, PDXP-DT, NRP1, ENSG00000230604, CNIH3, RNF152, FEM1B, TMC1, TRPM1, NDUFS7, ADAT1,
SUPT5H, ABCC5, SMLR1, CDON, ZNF879, FGD6, LYPD5, RMND5A, GPR146, DICER1, ENSG00000279326, OAZ1, INO80B, RPL38, LINC00857, SACK1E, MAD1L1, AKR1D1, HOOK2, RNF19A, SRD5A3-AS1, TIGD4, DHX15, ROBO4, DNAJC4,
SNORA78, ZNF136, MRPL14, RNU6-645P, ZNF385B, FAAP24, ENSG00000266445, MED4, LINC02554, ENSG00000259900, NOP9, PABPC1, ENSG00000258290, ITPA, SCAANT1, KCNAB2, ACTMAP, ACVR1, MPST, LMNB2, ENSG00000271128, ENSG00000267519, ZNF576, MYH14, ITPKC,
MYBPC2, ENSG00000234355, BUD13-DT, TRIM39, NUBP1, UBE2B, JRK, SNRPD3, SWI5, GZF1, CEP70, ITGB2, HR, SFSWAP, DNAJC25-GNG10, PI4KB, APBB2, AC015802.1, PSMD5, ATP6V1G2
